Organism: Rattus norvegicus
Source: miEAA, GO Annotations indirect mature

microRNAs (3):
rno-miR-214-3p, rno-miR-200a-3p, rno-miR-30b-5p

microRNA set: salivary gland morphogenesis (GO:0007435)
